Organism: Rattus norvegicus
Source: Gene Ontology annotations
Aspect: biological process
Further genes annotated only to more specific terms: 452
Evidence codes: IBA biological aspect of ancestor; IDA direct assay; IEA electronic annotation; IMP mutant phenotype; ISO sequence orthology; ISS sequence or structural similarity; TAS traceable author statement

Genes annotated directly (26):
- Alox15 (arachidonate 15-lipoxygenase): involved in, TAS PMID:15123652
- Cacna1i (calcium voltage-gated channel subunit alpha1 I): acts upstream of or within, IDA PMID:10066244
- Cav3 (caveolin 3): acts upstream of or within, ISO | involved in, IBA; IEA; ISO
- Chrna1 (cholinergic receptor nicotinic alpha 1 subunit): acts upstream of or within, ISO | involved in, IEA; ISO
- Chrna7 (cholinergic receptor nicotinic alpha 7 subunit): acts upstream of or within, IDA PMID:11222635; IMP PMID:15760934; ISO | involved in, IBA
- Cnih2 (cornichon family AMPA receptor auxiliary protein 2): acts upstream of or within, IDA PMID:19265014
- Cnih3 (cornichon family AMPA receptor auxiliary protein 3): acts upstream of or within, IDA PMID:19265014
- Dlg1 (discs large MAGUK scaffold protein 1): acts upstream of or within, ISO | involved in, ISO
- Gba1 (glucosylceramidase beta 1): acts upstream of or within, ISO | involved in, IEA
- Grik1 (glutamate ionotropic receptor kainate type subunit 1): acts upstream of or within, ISO | involved in, IEA
- Grik2 (glutamate ionotropic receptor kainate type subunit 2): acts upstream of or within, ISO | involved in, IEA
- Grik3 (glutamate ionotropic receptor kainate type subunit 3): acts upstream of or within, IDA PMID:11124978; ISO | involved in, IEA
- Grin1 (glutamate ionotropic receptor NMDA type subunit 1): acts upstream of or within, ISO | involved in, IBA; ISO
- Grin2a (glutamate ionotropic receptor NMDA type subunit 2A): acts upstream of or within, ISO | involved in, IMP PMID:30544257
- Hcn2 (hyperpolarization activated cyclic nucleotide gated potassium and sodium channel 2): acts upstream of or within, ISO | involved in, IEA; ISO
- Kcna1 (potassium voltage-gated channel subfamily A member 1): involved in, ISS; ISO
- Kcna5 (potassium voltage-gated channel subfamily A member 5): acts upstream of or within, ISO | involved in, IMP PMID:18230363; IEA; ISO
- Kcnh2 (potassium voltage-gated channel subfamily H member 2): acts upstream of or within, ISO | involved in, IDA PMID:11804849; ISO
- Kcnj13 (potassium inwardly-rectifying channel, subfamily J, member 13): involved in, ISS; ISO
- Kcnma1 (potassium calcium-activated channel subfamily M alpha 1): acts upstream of or within, ISO | involved in, IBA; ISO
- Kcnq1 (potassium voltage-gated channel subfamily Q member 1): involved in, IDA PMID:11804849; IEA; ISO
- Rims2: acts upstream of or within, ISO | involved in, ISS
- Rims3: acts upstream of or within, ISO | involved in, ISS
- Rims4: acts upstream of or within, ISO | involved in, ISS
- Slc39a8 (solute carrier family 39 member 8): involved in, ISS; IEA; ISO
- Slc4a4 (solute carrier family 4 member 4): acts upstream of, ISO

Genes annotated directly: acts upstream of or within, ISO (39):
Abcc1, Abcc9, Ano1, Asic1, Asic2, Atp1a4, Cacna1a, Cacnb4, Cacng2, Chrna3, Chrna4, Chrnb1, Chrnb2, Chrnb4, Chrnd, Chrne, Chrng, Dld, Dmd, Dpp6, Glra1, Glrb, Gpr39, Grik5, Grin2c,
Kcnj10, Kcnk2, Kcnq2, Lipa, Ntsr2, Pex5l, Popdc2, Rims1, Scn1a, Slc1a6, Slc26a5, Slc4a8, Tafa4, Xirp1

Genes annotated directly: involved in, IEA; ISO (5):
- Abcb5 (ATP binding cassette subfamily B member 5)
- Actn2 (actinin alpha 2)
- Hcn1 (hyperpolarization-activated cyclic nucleotide-gated potassium channel 1)
- Lrrk2 (leucine-rich repeat kinase 2)
- Nedd4l (NEDD4 like E3 ubiquitin protein ligase)

Genes annotated directly: acts upstream of or within, ISO | involved in, IBA (4):
- Piezo1 (piezo-type mechanosensitive ion channel component 1)
- Piezo2 (piezo-type mechanosensitive ion channel component 2)
- Popdc1 (popeye domain cAMP effector 1)
- Popdc3 (popeye domain cAMP effector 3)

Genes annotated directly: involved in, ISO (10):
- Cacna1g (calcium voltage-gated channel subunit alpha1 G)
- Cacna1h (calcium voltage-gated channel subunit alpha1 H)
- Hcn3 (hyperpolarization-activated cyclic nucleotide-gated potassium channel 3)
- Hcn4 (hyperpolarization activated cyclic nucleotide-gated potassium channel 4)
- Kcne1 (potassium voltage-gated channel subfamily E regulatory subunit 1)
- Kcnj11 (potassium inwardly-rectifying channel, subfamily J, member 11)
- Kif5b (kinesin family member 5B)
- Nedd4 (NEDD4 E3 ubiquitin protein ligase)
- Scn11a (sodium voltage-gated channel alpha subunit 11)
- Wwp2 (WW domain containing E3 ubiquitin protein ligase 2)

Genes annotated directly: involved in, IEA (8):
Kcnk16, Scn10a, Nlgn1, Nlgn3, Grm1, Cacna1c, Nalcn, Nlgn2

Genes annotated directly: involved in, IBA (6):
- Kcnh8 (potassium voltage-gated channel subfamily H member 8)
- Kcnh5 (potassium voltage-gated channel subfamily H member 5)
- Kcnh7 (potassium voltage-gated channel subfamily H member 7)
- Kcnh1 (potassium voltage-gated channel subfamily H member 1)
- Kcnh4 (potassium voltage-gated channel subfamily H member 4)
- Kcnh3 (potassium voltage-gated channel subfamily H member 3)

GO term: regulation of membrane potential
Any process that modulates the establishment or extent of a membrane potential, the electric potential existing across any membrane arising from charges in the membrane itself and from the charges present in the media on either side of the membrane.
Identifier: GO:0042391
Parent terms: is a regulation of biological quality
Child terms with annotated genes: action potential (138); regulation of membrane depolarization (59); stabilization of membrane potential (2); negative regulation of membrane potential (17); positive regulation of membrane potential (24); regulation of mitochondrial membrane potential (92); membrane depolarization (74); regulation of resting membrane potential (11); regulation of postsynaptic membrane potential (117); membrane hyperpolarization (13); regulation of membrane repolarization (45); membrane repolarization (25); regulation of cardiac muscle cell membrane potential (8); modulation of excitatory postsynaptic potential (73); modulation of inhibitory postsynaptic potential (17); regulation of action potential (89); regulation of presynaptic membrane potential (43); regulation of membrane hyperpolarization (11)
